Phenotype: pale
Species: Caenorhabditis elegans
Database: WormBase phenotype annotations
Description: Animals show deficiencies in chroma resulting in increased translucency.
Identifier: WBPhenotype:0001261
Parent terms: is a organism pigmentation phenotype
Child terms with annotated genes: pale larva (1); posterior pale (1); pale adult (2)

Genes whose perturbation gives this phenotype (47):
- abtm-1 (ABC transmembrane type-1 domain-containing protein;Iron-sulfur clusters transporter ABCB7, mitochondrial): (RNAi) WBPaper00038292
- acy-2 (adenylate cyclase): (RNAi) WBPaper00006395
- C15C8.4 (Alpha-2-macroglobulin RAP C-terminal domain-containing protein): (RNAi) WBPaper00006395
- can-1: (allele) WB:WBVar00241528
- cdc-5L (Cell division cycle 5-like protein): (RNAi) WBPaper00048645
- chat-1 (CDC50 family protein chat-1): (RNAi) WBPaper00006395
- cogc-1 (Conserved oligomeric Golgi complex subunit 1): (RNAi) WBPaper00006395
- col-101 (Nematode cuticle collagen N-terminal domain-containing protein): (RNAi) WBPaper00006395
- drl-1 (Protein drl-1): (RNAi) WBPaper00006395; (RNAi) WBPaper00055668
- eat-16 (RGS domain-containing protein;Regulator of G-protein signaling 7): (allele) WBPaper00035489; (allele) WB:WBVar00249803
- egl-4 (cGMP-dependent protein kinase;cGMP-dependent protein kinase egl-4): (allele) WBPaper00027171
- elo-2 (Long chain fatty acid elongase 2): (RNAi) WBPaper00042257
- elo-3 (Putative fatty acid elongase 3): (RNAi) WBPaper00042257
- eps-8 (SAM domain-containing protein;SH3 domain-containing protein): (RNAi) WBPaper00006395
- ept-1 (EthanolaminePhosphoTransferase 1 homolog): (RNAi) WBPaper00006395
- exc-3: (allele) WB:WBVar00241570
- exc-4 (Chloride intracellular channel exc-4): (allele) WB:WBVar00241553
- exc-6 (Excretory canal abnormal protein 6): (allele) WB:WBVar00241542
- exc-7 (RRM domain-containing protein): (allele) WB:WBVar00241590
- F25H2.4 (MPN domain-containing protein): (RNAi) WBPaper00006395
- fat-6 (Delta(9)-fatty-acid desaturase fat-6): (RNAi) WBPaper00006395; (RNAi) WBPaper00042257
- flr-1 (amiloride-sensitive sodium channel family protein): (RNAi) WBPaper00006395
- frh-1 (Frataxin, mitochondrial): (RNAi) WBPaper00035867; (RNAi) WBPaper00028282; (RNAi) WBPaper00041842
- gspd-1 (Glucose-6-phosphate 1-dehydrogenase): (RNAi) WBPaper00006395
- H41C03.1 (CRAL-TRIO domain-containing protein): (RNAi) WBPaper00006395
- inx-16 (Innexin-16): (RNAi) WBPaper00006395
- lpd-2 (LiPid Depleted): (RNAi) WBPaper00005707
- mogs-1 (Mannosyl-oligosaccharide glucosidase): (RNAi) WBPaper00006395
- nhr-80 (Nuclear hormone receptor family member nhr-80): (RNAi) WBPaper00027749
- ocrl-1 (Rho-GAP domain-containing protein): (allele) WBPaper00035489; (allele) WB:WBVar00249803
- R08C7.19 (ncRNA): (RNAi) WBPaper00006395
- rab-10 (Ras-related protein Rab-10): (RNAi) WBPaper00006395
- rab-11.2 (Ras-related protein Rab-25): (RNAi) WBPaper00006395
- rbm-25 (PWI domain-containing protein;RRM domain-containing protein): (RNAi) WBPaper00006395
- rege-1 (Endoribonuclease rege-1): (allele) WB:WBVar02147367; (RNAi) WBPaper00006395
- rle-1 (Regulation of longevity by E3 ubiquitin-protein ligase): (allele) WBPaper00064293
- rsbp-1 (Abi_C domain-containing protein): (allele) WBPaper00035489
- sbp-1 (Processed sterol regulatory element binding protein sbp-1): (RNAi) WBPaper00005707; (RNAi) WBPaper00048645
- sptl-1 (Serine palmitoyltransferase 1): (RNAi) WBPaper00042257
- tat-1 (Phospholipid-transporting ATPase tat-1): (allele) WBPaper00032283
- toc-1 (similar to Transporter Of divalent Cations): (RNAi) WBPaper00006395
- tofu-5 (Twenty One u-rna (21U-RNA) biogenesis Fouled Up): (RNAi) WBPaper00006395
- tomm-40 (Mitochondrial import receptor subunit TOM40 homolog): (allele) WBPaper00038075
- tpp-2 (Tripeptidyl-peptidase 2): (RNAi) WBPaper00031090
- unc-120 (Serum response factor homolog): (RNAi) WBPaper00006395
- vps-28 (Vacuolar protein sorting-associated protein 28 homolog): (RNAi) WBPaper00006395
- wdr-23 (DDB1- and CUL4-associated factor 11 homolog): (RNAi) WBPaper00006395

Further genes annotated to more specific terms (4):
clk-2, cls-1, let-327, vab-8
